mediator complex
Candida dubliniensis CD36, Gene Ontology annotations

A protein complex that interacts with the carboxy-terminal domain of the largest subunit of RNA polymerase II and plays an active role in transducing the signal from a transcription factor to the transcriptional machinery. The mediator complex is required for activation of transcription of most protein-coding genes, but can also act as a transcriptional corepressor. The Saccharomyces complex contains several identifiable subcomplexes: a head domain comprising Srb2, -4, and -5, Med6, -8, and -11, and Rox3 proteins; a middle domain comprising Med1, -4, and -7, Nut1 and -2, Cse2, Rgr1, Soh1, and Srb7 proteins; a tail consisting of Gal11p, Med2p, Pgd1p, and Sin4p; and a regulatory subcomplex comprising Ssn2, -3, and -8, and Srb8 proteins. Metazoan mediator complexes have similar modular structures and include homologs of yeast Srb and Med proteins.

Identifier: GO:0016592
Synonyms: L mediator complex; Srb-mediator complex
Parent terms: is a nuclear protein-containing complex
Aspect: cellular component
Evidence codes: IEA electronic annotation

Genes annotated directly: part of, IEA (17):
- CD36_86120 (mediator of RNA polymerase II transcription subunit 6)
- CD36_86330 (mediator of RNA polymerase II transcription subunit 6)
- MED1 (Med1p)
- MED10 (mediator complex subunit)
- MED11 (Med11p)
- MED14 (Med14p)
- MED15 (Med15p)
- MED17 (Med17p)
- MED18 (Med18p)
- MED19 (Med19p)
- MED20 (Med20p)
- MED22 (Med22p)
- MED4 (Med4p)
- MED7 (mediator complex subunit)
- MED8 (Med8p)
- MED9 (Med9p)
- SOH1 (Soh1p)
